LHX1 (Homo sapiens): relations recorded in MSigDB transcription factor motif sets

LHX1 has its expression controlled by AHR; ATF1; ATF6; ESRRA; ETS2; FOXD3; FOXM1; FOXO1; FOXO4; GATA1; GTF3A; HAND1; HNF4A; IL10; LEF1; MAZ; MEIS1; MYB; MYOD1; NR1H4; TGIF1.